Chondroma
Homo sapiens, Harmonizome dataset DisGeNET Gene-Disease Associations

A cell type benign neoplasm that is a cartilaginous tumor encapsulated with a lobular growing pattern. (Human Disease Ontology, DOID_2602)

Link: https://www.disgenet.org/browser/0/1/0/C0936248
Set type: disease
Association: gene-disease associations curated from genetic association studies
Measurement: genetic association by data aggregation from genome-wide association and other genetic association studies

Genes (13):
- RUNX2 (RUNX family transcription factor 2)
- FN1 (fibronectin 1)
- EXT1 (exostosin glycosyltransferase 1)
- TRIM27 (tripartite motif containing 27)
- FPR2 (formyl peptide receptor 2)
- IDH2 (isocitrate dehydrogenase (NADP(+)) 2)
- HMGA2 (high mobility group AT-hook 2)
- IDH1 (isocitrate dehydrogenase (NADP(+)) 1)
- FGFR1 (fibroblast growth factor receptor 1)
- ACVR2A (activin A receptor type 2A)
- SDHB (succinate dehydrogenase complex iron sulfur subunit B)
- SLC29A2 (solute carrier family 29 member 2)
- FGF23 (fibroblast growth factor 23)
